Organism: Streptococcus pyogenes
Source: iModulonDB, dataset modulome
Method: independent component analysis of an RNA expression compendium
Expression variance explained: 3.70%

Member genes:
- SP5448_01425: transposase [Function unknown]
- prsA_2 (SP5448_08790): foldase [Cell wall/membrane/envelope biogenesis]
- spi (SP5448_08795): streptopain [Cell wall/membrane/envelope biogenesis]
- speB (SP5448_08800): peptidase C10 [Cell wall/membrane/envelope biogenesis]

iModulon: SpeB iModulon
Category: Uncharacterized
